# GO0009922 fatty acid elongase activity

Organism: Homo sapiens
Source: miEAA, miRWalk GO mature

microRNAs (21):
- hsa-miR-16-5p
- hsa-miR-17-3p
- hsa-miR-484
- hsa-miR-204-5p
- hsa-miR-26b-5p
- hsa-miR-324-5p
- hsa-miR-26a-5p
- hsa-miR-652-3p
- hsa-miR-106b-5p
- hsa-miR-30a-5p
- hsa-miR-19b-3p
- hsa-miR-192-5p
- hsa-let-7b-5p
- hsa-miR-615-3p
- hsa-miR-124-3p
- hsa-miR-92a-3p
- hsa-miR-10a-5p
- hsa-miR-215-5p
- hsa-miR-211-5p
- hsa-miR-455-3p
- hsa-miR-335-5p
